Cul7
Mus musculus, miEAA, NPInter mature

microRNAs (3):
mmu-miR-103-3p, mmu-miR-107-3p, mmu-miR-337-3p
